Organism: Homo sapiens
Source: Harmonizome dataset Pathway Commons Protein-Protein Interactions
Set type: interacting protein
Association: protein-protein associations from low-throughput or high-throughput protein-protein interaction data
Measurement: association by data aggregation

Genes (13):
- ATN1 (atrophin 1)
- CEP57 (centrosomal protein 57)
- EFEMP2 (EGF-like fibulin extracellular matrix protein 2)
- ELN (elastin)
- FBN1 (fibrillin 1)
- GFI1B (growth factor independent 1B transcriptional repressor)
- LOX (lysyl oxidase)
- LOXL1 (lysyl oxidase like 1)
- LPA (lipoprotein(a))
- LTBP2 (latent transforming growth factor beta binding protein 2)
- PAXIP1 (PAX interacting protein 1)
- SOD3 (superoxide dismutase 3)
- TOP3B (DNA topoisomerase III beta)

Gene set: FBLN5
fibulin 5. The protein encoded by this gene is a secreted, extracellular matrix protein containing an Arg-Gly-Asp (RGD) motif and calcium-binding EGF-like domains. It promotes adhesion of endothelial cells through interaction of integrins and the RGD motif. It is prominently expressed in developing arteries but less so in adult vessels. However, its expression is reinduced in balloon-injured vessels and atherosclerotic lesions, notably in intimal vascular smooth muscle cells and endothelial cells. Therefore, the protein encoded by this gene may play a role in vascular development and remodeling. Defects in this gene are a cause of autosomal dominant cutis laxa, autosomal recessive cutis laxa type I (CL type I), and age-related macular degeneration type 3 (ARMD3). [provided by RefSeq, Jul 2008] (NCBI Entrez Gene Database, 10516)
Link: http://www.ncbi.nlm.nih.gov/gene/10516
